Organism: Homo sapiens
Source: Enrichr library PanglaoDB Augmented 2021
Set type: marker genes of a cell type
Resource: https://panglaodb.se/

Genes (102):
- CD28 (CD28 molecule)
- TBC1D10C (TBC1 domain family member 10C)
- SELL (selectin L)
- CD300A (CD300a molecule)
- CD48 (CD48 molecule)
- RASAL3 (RAS protein activator like 3)
- TRBV7-2 (T cell receptor beta variable 7-2)
- IL10RA (interleukin 10 receptor subunit alpha)
- PSTPIP1 (proline-serine-threonine phosphatase interacting protein 1)
- GZMB (granzyme B)
- CD3D (CD3 delta subunit of T-cell receptor complex)
- WAS (WASP actin nucleation promoting factor)
- GIMAP7 (GTPase, IMAP family member 7)
- PTPRCAP (protein tyrosine phosphatase receptor type C associated protein)
- CD2 (CD2 molecule)
- SLAMF6 (SLAM family member 6)
- LSP1 (lymphocyte specific protein 1)
- CCR7 (C-C motif chemokine receptor 7)
- CD247 (CD247 molecule)
- TRBV19 (T cell receptor beta variable 19)
- ARHGAP25 (Rho GTPase activating protein 25)
- PARVG (parvin gamma)
- SASH3 (SAM and SH3 domain containing 3)
- MYO1G (myosin IG)
- AOAH (acyloxyacyl hydrolase)
- CD37 (CD37 molecule)
- GPR171 (G protein-coupled receptor 171)
- IL18RAP (interleukin 18 receptor accessory protein)
- DOK2 (docking protein 2)
- CCR5 (C-C motif chemokine receptor 5)
- PRF1 (perforin 1)
- ICOS (inducible T cell costimulator)
- CD53 (CD53 molecule)
- KLRB1 (killer cell lectin like receptor B1)
- GIMAP4 (GTPase, IMAP family member 4)
- CXCR3 (C-X-C motif chemokine receptor 3)
- TRBV5-1 (T cell receptor beta variable 5-1)
- CYTIP (cytohesin 1 interacting protein)
- GMFG (glia maturation factor gamma)
- IKZF1 (IKAROS family zinc finger 1)
- CEACAM21 (CEA cell adhesion molecule 21)
- ARHGAP30 (Rho GTPase activating protein 30)
- JAML (junction adhesion molecule like)
- ITGAL (integrin subunit alpha L)
- NKG7 (natural killer cell granule protein 7)
- ITGB2 (integrin subunit beta 2)
- CD52 (CD52 molecule)
- LCP2 (lymphocyte cytosolic protein 2)
- UBASH3A (ubiquitin associated and SH3 domain containing A)
- GIMAP6 (GTPase, IMAP family member 6)
- BIN2 (bridging integrator 2)
- CD6 (CD6 molecule)
- IL16 (interleukin 16)
- PYHIN1 (pyrin and HIN domain family member 1)
- SNX20 (sorting nexin 20)
- SIT1 (signaling threshold regulating transmembrane adaptor 1)
- TRBC2 (T cell receptor beta constant 2)
- GIMAP5 (GTPase, IMAP family member 5)
- CD96 (CD96 molecule)
- GIMAP1 (GTPase, IMAP family member 1)
- SELPLG (selectin P ligand)
- CD4 (CD4 molecule)
- HCST (hematopoietic cell signal transducer)
- TNFSF8 (TNF superfamily member 8)
- TRBC1 (T cell receptor beta constant 1)
- ZAP70 (zeta chain of T cell receptor associated protein kinase 70)
- SH2D1A (SH2 domain containing 1A)
- ALOX5AP (arachidonate 5-lipoxygenase activating protein)
- CD40LG (CD40 ligand)
- TAGAP (T cell activation RhoGTPase activating protein)
- TRAT1 (T cell receptor associated transmembrane adaptor 1)
- GNLY (granulysin)
- TRAC (T cell receptor alpha constant)
- CD3E (CD3 epsilon subunit of T-cell receptor complex)
- SIRPG (signal regulatory protein gamma)
- S1PR4 (sphingosine-1-phosphate receptor 4)
- IL2RG (interleukin 2 receptor subunit gamma)
- P2RY10 (P2Y receptor family member 10)
- ARHGAP9 (Rho GTPase activating protein 9)
- GBP5 (guanylate binding protein 5)
- TRAF3IP3 (TRAF3 interacting protein 3)
- C11orf21 (chromosome 11 open reading frame 21)
- PTPRC (protein tyrosine phosphatase receptor type C)
- CD5 (CD5 molecule)
- HCLS1 (hematopoietic cell-specific Lyn substrate 1)
- DPEP2 (dipeptidase 2)
- GZMA (granzyme A)
- GRAP2 (GRB2 related adaptor protein 2)
- PIK3R5 (phosphoinositide-3-kinase regulatory subunit 5)
- TIPE2 (TNF alpha induced protein 8 like 2)
- GPR174 (G protein-coupled receptor 174)
- CD244 (CD244 molecule)
- TBX21 (T-box transcription factor 21)
- CST7 (cystatin F)
- SLA (Src like adaptor)
- LTB (lymphotoxin beta)
- VNN2 (vanin 2)
- GZMK (granzyme K)
- GPR65 (G protein-coupled receptor 65)
- SLAMF1 (signaling lymphocytic activation molecule family member 1)
- GZMH (granzyme H)
- CYTH4 (cytohesin 4)

Gene set: T Cells Naive
